Structure: heart (part 10 of 12)
Species: Mus musculus
Database: Alliance of Genome Resources curated wild-type expression
Identifier: EMAPA:16105
Parent terms: is a organ; part of cardiovascular system; part of heart and pericardium
Child terms with annotated genes: cardiogenic plate (55); heart mesentery (34); primitive heart tube (579); sinus venosus (91); bulbus cordis (61); common atrial chamber (143); outflow tract (396); primitive ventricle (321); atrioventricular canal (202); heart atrium (1369); bulboventricular groove (4); endocardial cushion (222); heart ventricle (1559); bulboventricular region (14); bulbar cushion (11); endocardial tissue (62); heart valve (393); aortic sinus (1); endocardial tube (77); endocardial lining (261); cardiac jelly (12); cardiac muscle tissue (631); coronary vascular plexus (6); heart blood vessel (71); heart septum (148); impulse conducting system (40); heart mesenchyme (37); cardiac fibrous skeleton (1); cardiac interstitium (8); heart valve primordium (9); heart endothelium (29); secondary heart field (74); heart apex (21); primary heart field (14); heart trabecula (119); atrioventricular sulcus (10)
Aspect: anatomical structure
Further genes annotated only to more specific terms: 370

Genes expressed here, continued:
- Rcsd1: (TS14, RNA in situ) PMID:28237811; (TS13, RNA in situ) PMID:28237811; 3 more
- Rdh1: (TS28, northern) PMID:11562362
- Rdx: (TS28, knock-in reporter) PMID:24194600
- Recql4: (TS28, northern) PMID:19720120
- Reg3g: (TS21, RT-PCR) PMID:17198697; (TS24, RT-PCR) PMID:17198697
- Rel: (TS19, RNA in situ) PMID:20059953; (TS17, RNA in situ) PMID:20059953; 1 more
- Rela: (TS21, immunohistochemistry) PMID:15923614; (TS22, northern) PMID:10077625
- Relb: (TS17, RNA in situ) PMID:20059953; (TS22, northern) PMID:10077625; 1 more
- Reln: (TS22, RNA in situ) PMID:9337136; (TS22, RNA in situ) PMID:14681479
- Ren1: (TS17, RT-PCR) PMID:19998061; (TS19, RT-PCR) PMID:19998061; 3 more
- Rer1: (TS28, knock-in reporter) PMID:24194600
- Rest: (TS21, RNA in situ) PMID:7871435
- Ret: (TS28, RT-PCR); (TS28, RT-PCR) PMID:25839327; 2 more
- Retnla: (TS28, northern) PMID:11209052
- Retnlb: (TS28, northern) PMID:11209052
- Retreg1: (TS23, RNA in situ) PMID:21267068; (TS28, northern) PMID:19838196
- Retreg2: (TS28, northern) PMID:19838196
- Retreg3: (TS28, northern) PMID:19838196
- Rev3l: (TS28, knock-in reporter) PMID:24194600
- Rexo2: (TS28, knock-in reporter) PMID:24194600
- Rexo4: (TS28, knock-in reporter) PMID:24194600
- Rfc1: (TS28, knock-in reporter) PMID:24194600
- Rfc4: (TS28, RT-PCR) PMID:22403008
- Rfesd (Rieske (Fe-S) domain containing): (TS21, immunohistochemistry) PMID:17049929; (TS18, immunohistochemistry) PMID:17049929
- Rffl: (TS28, RT-PCR) PMID:12383505
- Rfk (riboflavin kinase): (TS22, RNA in situ) PMID:14681479
- Rft1: (TS28, knock-in reporter) PMID:24194600
- Rfx1: (TS17, RNA in situ) PMID:20059953; (TS15, RNA in situ) PMID:20059953
- Rfx2: (TS17, RNA in situ) PMID:20059953
- Rfx4: (TS17, RNA in situ) PMID:20059953; (TS15, RNA in situ) PMID:20059953
- Rfx5: (TS19, RNA in situ) PMID:20059953; (TS17, RNA in situ) PMID:20059953
- Rfx6: (TS17, RNA in situ) PMID:20059953
- Rfx7: (TS28, knock-in reporter) PMID:24194600; (TS22, RNA in situ) PMID:14681479
- Rgl2: (TS28, RT-PCR); (TS28, RT-PCR) PMID:15112104
- Rgl3: (TS28, northern) PMID:10869344
- Rgp1: (TS28, knock-in reporter) PMID:24194600
- Rgs12: (TS17, immunohistochemistry) PMID:16145674
- Rgs2: (TS28, RT-PCR); (TS28, knock-in reporter)
- Rgs3: (TS28, northern) PMID:12036301; (TS28, RT-PCR) PMID:12036301
- Rgs4: (TS28, knock-in reporter); (TS28, RT-PCR); 1 more
- Rgs5: (TS28, knock-in reporter) PMID:24194600; (TS28, knock-in reporter); 3 more
- Rhbdd2: (TS28, northern) PMID:23386608
- Rhbdf1: (TS28, knock-in reporter) PMID:24194600; (TS28, northern) PMID:8838797
- Rhbdl2 (rhomboid like 2): (TS28, RT-PCR) PMID:31202927
- Rhbdl3: (TS28, knock-in reporter) PMID:24194600
- Rhd: (TS28, northern) PMID:10495887
- Rhebl1: (TS28, RT-PCR) PMID:17540781
- Rho: (TS15, immunohistochemistry) PMID:31219639
- Rhoa (ras homolog family member A): (TS17, immunohistochemistry) PMID:19097191; (TS28, western) PMID:11923206; 5 more
- Rhob: (TS17, RNA in situ) PMID:10906464
- Rhobtb1 (Rho-related BTB domain containing 1): (TS28, northern) PMID:12426103
- Rhobtb2 (Rho-related BTB domain containing 2): (TS28, northern) PMID:12426103; (TS21, RNA in situ) PMID:15567721
- Rhobtb3: (TS28, RT-PCR) PMID:24923387; (TS28, northern) PMID:24923387; 1 more
- Rhod: (TS28, RT-PCR)
- Rhot1: (TS27, western) PMID:41834725; (TS28, RT-PCR) PMID:41834725; 3 more
- Rhot2: (TS27, RT-PCR) PMID:41834725; (TS23, RT-PCR) PMID:41834725; 3 more
- Rhox5: (TS15, RNA in situ) PMID:20059953; (TS22, RNA in situ) PMID:14681479; 1 more
- Rhox6: (TS17, RNA in situ) PMID:20059953
- Rhpn2: (TS28, RT-PCR) PMID:31202927
- Rian: (TS28, RT-PCR) PMID:21305344; (TS20, RT-PCR) PMID:39382697; 9 more
- Ric8a: (TS28, RT-PCR) PMID:17431699; (TS21, RT-PCR) PMID:17431699; 1 more
- Ric8b: (TS28, knock-in reporter) PMID:24194600
- Rida: (TS28, RT-PCR)
- Rilpl1: (TS22, RT-PCR) PMID:19075228; (TS28, RT-PCR) PMID:19075228; 1 more
- Rilpl2: (TS28, knock-in reporter) PMID:24194600
- Rimkla: (TS28, northern) PMID:21454531; (TS28, RT-PCR) PMID:21454531
- Rin3: (TS28, knock-in reporter) PMID:24194600
- Ring1: (TS28, RT-PCR) PMID:15112104
- Rint1: (TS28, knock-in reporter) PMID:24194600
- Ripk1: (TS20, immunohistochemistry) PMID:21368761
- Ripk3: (TS20, immunohistochemistry) PMID:21368761; (TS28, northern) PMID:10490590
- Ripk4: (TS17, RNA in situ) PMID:12466854
- Ripor2: (TS28, RT-PCR) PMID:24958875; (TS23, RT-PCR) PMID:24958875
- Ripply3: (TS28, RT-PCR) PMID:12466854; (TS17, RNA in situ) PMID:12466854
- Rlim: (TS28, northern) PMID:11013082
- Rmc1: (TS28, northern) PMID:9211850
- Rn7sk: (TS28, RT-PCR) PMID:29091296
- Rnase1: (TS28, RT-PCR)
- Rnaset2b: (TS28, knock-in reporter) PMID:24194600
- Rnd3: (TS28, RT-PCR) PMID:23630292
- Rnf10: (TS20, knock-in reporter) PMID:24194600; (TS28, knock-in reporter) PMID:24194600
- Rnf11: (TS28, RT-PCR) PMID:21574244; (TS28, northern) PMID:10673045; 1 more
- Rnf111: (TS28, RT-PCR) PMID:17540781
- Rnf121: (TS28, knock-in reporter) PMID:24194600
- Rnf13: (TS28, RT-PCR) PMID:19292867; (TS28, knock-in reporter) PMID:24194600
- Rnf135: (TS17, RT-PCR) PMID:16138909; (TS20, RT-PCR) PMID:16138909; 1 more
- Rnf14: (TS19, RNA in situ) PMID:20059953; (TS15, RNA in situ) PMID:20059953
- Rnf141: (TS15, RNA in situ) PMID:20059953; (TS28, northern) PMID:12804569; 1 more
- Rnf149: (TS22, RNA in situ) PMID:14681479
- Rnf166 (ring finger protein 166): (TS28, western) PMID:33130818; (TS28, RT-PCR) PMID:33130818
- Rnf20: (TS22, western) PMID:38038666; (TS27, western) PMID:38038666; 3 more
- Rnf207: (TS22, immunohistochemistry) PMID:37067297; (TS22, RT-PCR) PMID:37067297
- Rnf213: (TS17, RT-PCR) PMID:29859889
- Rnf25: (TS28, knock-in reporter) PMID:24194600
- Rnf31: (TS27, western) PMID:14678832; (TS28, northern) PMID:14678832; 1 more
- Rnf38: (TS17, RNA in situ) PMID:20059953
- Rnf4: (TS28, northern) PMID:10849425; (TS17, knock-in reporter) PMID:20696907; 4 more
- Rnf40: (TS27, western) PMID:38038666; (TS22, western) PMID:38038666; 3 more
- Rngtt: (TS28, northern) PMID:9371772
- Rnmt: (TS28, knock-in reporter) PMID:24194600
- Robo1: (TS13, RNA in situ) PMID:20941780; (TS28, RT-PCR) PMID:12123796; 7 more
- Robo2: (TS15, RNA in situ) PMID:20941780; (TS19, RT-PCR) PMID:21304516; 1 more
- Rock1: (TS15, RNA in situ) PMID:12508221; (TS11, RNA in situ) PMID:11532918; 6 more
- Rock2 (Rho-associated coiled-coil containing protein kinase 2): (TS28, northern) PMID:8772201; (TS28, northern) PMID:17606625; 3 more
- Rogdi (rogdi homolog): (TS28, RT-PCR) PMID:11740862
- Ropn1l: (TS28, RT-PCR) PMID:8842733
- Ror1: (TS27, RT-PCR) PMID:27162350; (TS22, RNA in situ) PMID:14681479
- Ror2 (receptor tyrosine kinase-like orphan receptor 2): (TS20, RNA in situ) PMID:10651906; (TS20, knock-in reporter) PMID:10700181
- Rora: (TS28, RT-PCR); (TS28, northern) PMID:7838156
- Rp2: (TS28, northern) PMID:9697692
- Rpa2: (TS28, RT-PCR) PMID:22403008
- Rpe: (TS25, RT-PCR) PMID:27215380
- Rpgr: (TS28, northern) PMID:9677393
- Rpia: (TS25, RT-PCR) PMID:25505152; (TS25, RT-PCR) PMID:27215380; 1 more
- Rpl10: (TS19, immunohistochemistry) PMID:10234813; (TS15, immunohistochemistry) PMID:10234813
- Rpl10a: (TS28, northern) PMID:7609734
- Rpl29: (TS28, northern) PMID:8224911
- Rpl5: (TS28, northern) PMID:12051830
- Rpl6: (TS28, northern) PMID:12031506
- Rplp0: (TS28, northern) PMID:18391541
- Rpn1: (TS22, RNA in situ) PMID:14681479
- Rpn2: (TS22, RNA in situ) PMID:14681479; (TS28, RT-PCR) PMID:25332179
- Rpp25: (TS22, RNA in situ) PMID:14681479
- Rprd1b: (TS28, western) PMID:22264791
- Rps18: (TS28, RT-PCR) PMID:15112104
- Rps28: (TS28, RT-PCR) PMID:15112104
- Rps29: (TS28, RT-PCR)
- Rps4x: (TS28, RT-PCR)
- Rps5 (ribosomal protein S5): (TS28, RT-PCR) PMID:12466854; (TS17, RNA in situ) PMID:12466854
- Rps6: (TS28, western) PMID:40593704; (TS28, RT-PCR) PMID:15939374; 4 more
- Rps6ka2: (TS28, western) PMID:10430666; (TS22, RNA in situ) PMID:14681479; 1 more
- Rps6ka4: (TS17, RNA in situ) PMID:20059953
- Rps6kb1: (TS23, western) PMID:42090289
- Rpsa: (TS28, RT-PCR)
- Rptor: (TS28, knock-in reporter) PMID:24194600
- Rrad: (TS19, RNA in situ) PMID:16221735; (TS13, RNA in situ) PMID:16221735; 2 more
- Rras: (TS28, RT-PCR)
- Rras2: (TS17, knock-in reporter) PMID:22535521; (TS21, knock-in reporter) PMID:22535521; 3 more
- Rrbp1: (TS28, northern) PMID:11167022
- Rrm1: (TS28, knock-in reporter) PMID:24194600; (TS22, RNA in situ) PMID:14681479
- Rrm2: (TS22, RNA in situ) PMID:14681479
- Rrp1: (TS17, RNA in situ) PMID:12466854; (TS28, RT-PCR) PMID:12466854
- Rrp1b: (TS17, RNA in situ) PMID:12466854; (TS28, RT-PCR) PMID:12466854
- Rrp8: (TS28, knock-in reporter) PMID:24194600
- Rsl1d1: (TS28, northern) PMID:17158916
- Rsph1: (TS28, RT-PCR) PMID:12466854
- Rspo1: (TS28, northern) PMID:14732490
- Rspo2 (R-spondin 2): (TS23, RNA in situ) PMID:21267068
- Rspo3: (TS21, RT-PCR) PMID:29859889; (TS23, RNA in situ) PMID:21267068; 4 more
- Rspo4: (TS15, RNA in situ) PMID:17035101; (TS23, RNA in situ) PMID:21267068; 1 more
- Rspry1: (TS22, immunohistochemistry) PMID:26365341; (TS22, RT-PCR) PMID:26365341
- Rsrc1: (TS19, RT-PCR) PMID:39389973; (TS17, RT-PCR) PMID:39389973
- Rtcb: (TS28, RT-PCR) PMID:36178098
- Rtkn: (TS28, RT-PCR)
- Rtkn2: (TS28, RT-PCR) PMID:11740862
- Rtl1: (TS28, RT-PCR) PMID:15716091; (TS22, RT-PCR) PMID:15716091; 3 more
- Rtl3 (retrotransposon Gag like 3): (TS22, RT-PCR) PMID:15716091; (TS28, RT-PCR) PMID:15716091
- Rtl4: (TS28, RT-PCR) PMID:15716091; (TS22, RT-PCR) PMID:15716091; 1 more
- Rtl5: (TS28, RT-PCR) PMID:15716091; (TS22, RT-PCR) PMID:15716091
- Rtl6: (TS27, RT-PCR) PMID:36162816; (TS22, RT-PCR) PMID:15716091; 3 more
- Rtl9: (TS28, RT-PCR) PMID:15716091
- Rtn2: (TS28, northern) PMID:9530622; (TS22, RNA in situ) PMID:14681479
- Rtn3: (TS28, western) PMID:11990451; (TS28, northern) PMID:11990451; 1 more
- Rtn4ip1: (TS28, knock-in reporter) PMID:24194600
- Rtn4r (reticulon 4 receptor): (TS28, RT-PCR) PMID:14614146
- Rtn4rl1: (TS21, RNA in situ) PMID:14664809
- Rtraf (RNA transcription, translation and transport factor): (TS28, knock-in reporter) PMID:24194600
- Rttn: (TS13, knock-in reporter) PMID:11900971; (TS20, RNA in situ) PMID:11900971; 1 more
- Rufy1: (TS27, western) PMID:24720729
- Rufy2: (TS27, western) PMID:24720729
- Rufy3: (TS20, knock-in reporter) PMID:24194600; (TS28, knock-in reporter) PMID:24194600
- Rufy4 (RUN and FYVE domain containing 4): (TS27, western) PMID:24720729
- Runx1: (TS28, nuclease S1) PMID:11483356; (TS19, RNA in situ) PMID:20059953; 10 more
- Runx1t1: (TS28, northern) PMID:10022820; (TS22, RNA in situ) PMID:14681479
- Runx2: (TS28, northern) PMID:20025746; (TS24, RNA in situ) PMID:14648841; 2 more
- Runx3: (TS28, nuclease S1) PMID:11483356; (TS17, RNA in situ) PMID:26238476
- Ruvbl1: (TS17, RNA in situ) PMID:24146773; (TS17, RNA in situ) PMID:20059953
- Rwdd2b (RWD domain containing 2B): (TS22, RNA in situ) PMID:10729227; (TS17, RNA in situ) PMID:12466854; 2 more
- Rxfp1: (TS28, RT-PCR) PMID:15256493
- Rxfp2: (TS28, RT-PCR) PMID:15256493
- Rxra: (TS22, northern) PMID:12149478
- Rxrb: (TS28, RT-PCR) PMID:15112104
- Rxrg: (TS17, RNA in situ) PMID:12941622; (TS22, RNA in situ) PMID:14681479
- Rybp: (TS28, northern) PMID:26110923; (TS15, immunohistochemistry) PMID:26110923; 2 more
- Ryk (receptor-like tyrosine kinase): (TS28, northern) PMID:1334548; (TS28, northern) PMID:8346215; 2 more
- Ryr1: (TS28, RT-PCR) PMID:7832748
- Ryr2: (TS24, RNA in situ) PMID:9986730; (TS28, western) PMID:14633990; 20 more
- Ryr3: (TS28, RT-PCR) PMID:8898078
- S100a1: (TS28, northern) PMID:11108964; (TS24, RT-PCR) PMID:17198697; 4 more
- S100a10 (S100 calcium binding protein A10 (calpactin)): (TS21, RNA in situ) PMID:41155247; (TS22, RNA in situ) PMID:14681479
- S100a11: (TS28, northern) PMID:10497345
- S100a4: (TS28, northern) PMID:7615639
- S100b: (TS28, western) PMID:24239551; (TS28, RT-PCR) PMID:12466854
- S1pr1: (TS28, northern) PMID:11443127; (TS28, northern) PMID:9931453; 13 more
- S1pr2: (TS20, RT-PCR) PMID:16434032; (TS20, RT-PCR) PMID:21668976; 7 more
- S1pr3 (sphingosine-1-phosphate receptor 3): (TS15, RT-PCR) PMID:16434032; (TS15, RT-PCR) PMID:21668976; 8 more
- S1pr4: (TS20, RT-PCR) PMID:16434032; (TS20, RT-PCR) PMID:21668976; 6 more
- Sac3d1: (TS28, northern) PMID:18838617
- Sall1: (TS28, RNase protection) PMID:11231076; (TS12, RNA in situ) PMID:11231076; 1 more
- Sall3: (TS13, RNA in situ) PMID:30451828; (TS20, RNA in situ) PMID:8798152; 5 more
- Sall4: (TS15, RNA in situ) PMID:24146773; (TS15, RNA in situ) PMID:20059953; 7 more
- Samd1: (TS24, RT-PCR) PMID:36810619; (TS20, RT-PCR) PMID:36810619; 4 more
- Samd9l: (TS28, RT-PCR) PMID:21412262; (TS28, knock-in reporter) PMID:21412262
- Samsn1: (TS17, RNA in situ) PMID:12466854
- Sap30: (TS17, RNA in situ) PMID:20059953; (TS15, RNA in situ) PMID:20059953
- Sars1: (TS28, knock-in reporter) PMID:24194600
- Sars2: (TS22, RNA in situ) PMID:14681479
- Sart1: (TS28, knock-in reporter) PMID:24194600
- Sart3: (TS28, northern) PMID:10761712
- Sat1: (TS22, RNA in situ) PMID:14681479
- Satb1: (TS28, knock-in reporter) PMID:24194600; (TS22, RNA in situ) PMID:14681479
- Sav1: (TS28, northern) PMID:11027580
- Sbds: (TS28, northern) PMID:16914746; (TS28, western) PMID:16914746
- Sbf2: (TS28, northern) PMID:16750429; (TS19, RT-PCR) PMID:40602408; 1 more
- Sbno1 (strawberry notch 1): (TS28, knock-in reporter) PMID:24194600; (TS28, RT-PCR) PMID:17045962
- Scaf4 (SR-related CTD-associated factor 4): (TS17, RNA in situ) PMID:12466854; (TS22, RNA in situ) PMID:14681479; 1 more
- Scamp5: (TS28, knock-in reporter) PMID:24194600
- Scap: (TS15, RNA in situ) PMID:20059953
- Scara5 (scavenger receptor class A, member 5): (TS17, western) PMID:40468068; (TS28, immunohistochemistry) PMID:23499552; 3 more
- Scarb1: (TS28, RT-PCR) PMID:15265030; (TS28, knock-in reporter) PMID:24194600
- Scd2: (TS22, RNA in situ) PMID:14681479; (TS20, RT-PCR) PMID:19998061; 3 more
- Scg3: (TS23, RNA in situ) PMID:21267068
- Scgb1a1: (TS21, RT-PCR) PMID:17198697; (TS24, RT-PCR) PMID:17198697
- Scgb3a1: (TS28, northern) PMID:12175512; (TS24, RT-PCR) PMID:17198697; 1 more
- Scgn: (TS21, immunohistochemistry) PMID:20529129; (TS28, RT-PCR) PMID:24506885
- Scin: (TS25, western) PMID:9819354; (TS28, western) PMID:9819354; 1 more
- Scmh1: (TS21, RNA in situ) PMID:10653359; (TS28, northern) PMID:10653359; 2 more
- Scn10a: (TS25, RT-PCR) PMID:16985003; (TS27, RT-PCR) PMID:16985003; 1 more
- Scn11a: (TS25, RT-PCR) PMID:16985003; (TS27, RT-PCR) PMID:16985003; 2 more
- Scn1a: (TS23, RT-PCR) PMID:15746173; (TS27, RT-PCR) PMID:15746173; 4 more
- Scn1b (sodium channel, voltage-gated, type I, beta): (TS20, immunohistochemistry) PMID:15721864; (TS25, RT-PCR) PMID:15721864; 15 more
- Scn2a: (TS23, RT-PCR) PMID:15746173; (TS28, RT-PCR) PMID:15746173; 1 more
- Scn3a: (TS25, RT-PCR) PMID:16985003; (TS28, RT-PCR) PMID:16985003; 4 more
- Scn4a: (TS25, RT-PCR) PMID:16985003; (TS28, RT-PCR) PMID:15746173; 4 more
- Scn5a: (TS20, RT-PCR) PMID:30151366; (TS28, RT-PCR) PMID:16985003; 6 more
- Scn7a: (TS27, RT-PCR) PMID:16985003; (TS28, RT-PCR) PMID:16985003; 1 more
- Scn8a: (TS28, RT-PCR) PMID:15746173; (TS27, RT-PCR) PMID:15746173; 1 more
- Scn9a (sodium channel, voltage-gated, type IX, alpha): (TS28, RT-PCR)
- Scnn1a: (TS27, RT-PCR) PMID:16985003; (TS25, RT-PCR) PMID:16985003; 1 more
- Scnn1b: (TS28, knock-in reporter) PMID:24194600; (TS28, RT-PCR) PMID:16985003; 2 more
- Scnn1g: (TS25, RT-PCR) PMID:16985003; (TS28, RT-PCR) PMID:16985003
- Sco1: (TS28, immunohistochemistry) PMID:20864674; (TS27, western) PMID:28973536; 4 more
- Sco2: (TS28, northern) PMID:20864674; (TS28, immunohistochemistry) PMID:20864674
- Scpep1: (TS15, immunohistochemistry) PMID:16461364; (TS23, immunohistochemistry) PMID:16461364; 2 more
- Scrib: (TS17, RNA in situ) PMID:12499390
- Scube2: (TS28, northern) PMID:11287194
- Scx: (TS21, RT-PCR) PMID:16971476
- Sdc1: (TS22, immunohistochemistry) PMID:7867507
- Sdc4: (TS28, knock-in reporter) PMID:24194600
- Sdcbp: (TS26, immunohistochemistry) PMID:23180153
- Sdf4: (TS28, RT-PCR)
- Sdha: (TS25, RT-PCR) PMID:27215380; (TS26, western) PMID:29988383; 7 more
- Sdhaf1: (TS28, knock-in reporter) PMID:24194600
- Sdhb: (TS28, knock-in reporter) PMID:24194600; (TS26, western) PMID:33913477; 21 more
- Sdhc: (TS22, RNA in situ) PMID:14681479; (TS22, RNA in situ) PMID:17626619; 2 more
- Sdhd: (TS25, RT-PCR) PMID:27215380; (TS22, RNA in situ) PMID:17626619; 2 more
- Sdk1: (TS25, northern) PMID:15213259
- Sdk2: (TS25, northern) PMID:15213259
- Sdr9c7: (TS28, northern) PMID:12234675
- Sds: (TS28, RT-PCR) PMID:15757516
- Sdsl: (TS28, RT-PCR) PMID:15757516
- Sebox: (TS28, RT-PCR) PMID:18753614; (TS28, RT-PCR) PMID:22805237
- Sec63: (TS28, knock-in reporter) PMID:24194600
- Sel1l: (TS28, northern) PMID:9858735
- Selenoh: (TS28, northern) PMID:17337453
- Selenon: (TS28, RT-PCR) PMID:19698141; (TS27, RT-PCR) PMID:19698141; 7 more
- Selenop: (TS22, RNA in situ) PMID:18956332; (TS28, northern) PMID:15831471; 6 more
- Sem1: (TS28, RT-PCR); (TS22, RNA in situ) PMID:14681479; 1 more
- Sema3a: (TS17, knock-in reporter) PMID:9331345; (TS23, RT-PCR) PMID:36877136; 3 more
- Sema3c: (TS17, RNA in situ) PMID:11688556; (TS28, RT-PCR) PMID:25839327; 1 more
- Sema3d: (TS28, RT-PCR) PMID:25839327; (TS15, knock-in reporter) PMID:30979723
- Sema3e: (TS28, RT-PCR) PMID:25839327
- Sema3f: (TS28, northern) PMID:9875739
- Sema4d: (TS28, RNase protection) PMID:8969198
- Sema5a: (TS28, knock-in reporter); (TS22, RNA in situ) PMID:14681479; 2 more
- Sema6b: (TS28, northern) PMID:9361278
- Sema6c: (TS28, knock-in reporter); (TS28, RT-PCR)
- Sema6d: (TS28, northern) PMID:14715272; (TS20, RT-PCR) PMID:28164238; 2 more
- Sema7a: (TS22, RNA in situ) PMID:14681479
- Senp1: (TS26, immunohistochemistry) PMID:33211757; (TS23, immunohistochemistry) PMID:33211757; 5 more
- Senp2: (TS27, western) PMID:33211757; (TS17, immunohistochemistry) PMID:33211757; 5 more
- Senp3: (TS25, immunohistochemistry) PMID:33211757; (TS17, immunohistochemistry) PMID:33211757; 5 more
- Senp5: (TS25, immunohistochemistry) PMID:33211757; (TS26, immunohistochemistry) PMID:33211757; 5 more
- Senp7: (TS26, immunohistochemistry) PMID:33211757; (TS27, western) PMID:33211757; 5 more
- Sephs2: (TS28, northern) PMID:8986768
- Septin5: (TS28, RT-PCR) PMID:14614146; (TS28, RT-PCR) PMID:11709542; 2 more
- Septin7: (TS22, RNA in situ) PMID:14681479
- Septin9: (TS28, northern) PMID:12039034; (TS28, northern) PMID:10666245
- Serf2: (TS28, RT-PCR) PMID:37130781; (TS28, western) PMID:37130781; 1 more
- Serpinb11: (TS28, RT-PCR) PMID:17562709
- Serpinb2: (TS28, RT-PCR) PMID:8902998
- Serpinb6a: (TS28, northern) PMID:16175637; (TS23, RT-PCR) PMID:7608171; 1 more
- Serpinb9: (TS28, northern) PMID:9182575
- Serpine2: (TS17, RNA in situ) PMID:8306878; (TS28, western) PMID:8306878; 4 more
- Serpinf1: (TS22, RNA in situ) PMID:14681479
- Serpinh1: (TS22, immunohistochemistry) PMID:9880238; (TS17, immunohistochemistry) PMID:9880238
- Sertad1: (TS17, western) PMID:24211589; (TS21, western) PMID:24211589; 1 more
- Sertad4b: (TS22, RNA in situ) PMID:14681479
- Sesn1: (TS27, RT-PCR) PMID:27694478; (TS26, RT-PCR) PMID:27694478; 1 more
- Sesn2: (TS28, RT-PCR) PMID:36539111; (TS19, RT-PCR) PMID:36539111
- Setd4: (TS28, RT-PCR) PMID:12466854; (TS17, RNA in situ) PMID:12466854
- Setd5: (TS22, RNA in situ) PMID:14681479; (TS28, RT-PCR) PMID:24562769
- Setd6: (TS28, knock-in reporter) PMID:24194600
- Setdb1: (TS25, western) PMID:22110129
- Setmar: (TS22, RNA in situ) PMID:14681479
- Sez6: (TS28, RT-PCR) PMID:9073173
- Sf3a3: (TS23, RT-PCR) PMID:21283520; (TS28, RT-PCR) PMID:21283520
- Sf3b1: (TS28, northern) PMID:11252167
- Sf3b4: (TS27, northern) PMID:9097020; (TS17, RT-PCR) PMID:31900962; 6 more
- Sfmbt1: (TS28, northern) PMID:10806358; (TS26, northern) PMID:10806358
- Sfmbt2: (TS28, RT-PCR) PMID:17302988
- Sfn: (TS28, RT-PCR) PMID:21574244; (TS22, RNA in situ) PMID:14681479
- Sfrp1: (TS26, RT-PCR) PMID:21041481; (TS27, RT-PCR) PMID:21041481; 6 more
- Sfrp2 (secreted frizzled-related protein 2): (TS22, RNA in situ) PMID:14681479; (TS26, RT-PCR) PMID:21041481; 5 more
- Sfrp4: (TS27, RT-PCR) PMID:21041481; (TS28, RT-PCR) PMID:21041481; 3 more
- Sfta3: (TS28, RT-PCR) PMID:24939938; (TS20, RT-PCR) PMID:24939938
- Sfxn1: (TS28, knock-in reporter) PMID:24194600
- Sfxn5: (TS28, knock-in reporter) PMID:24194600
- Sgca: (TS28, northern) PMID:9196068; (TS27, RT-PCR) PMID:19075228; 12 more
- Sgce: (TS28, RT-PCR) PMID:10757814; (TS28, northern) PMID:10757814
- Sgk1: (TS22, RNA in situ) PMID:11335130; (TS19, RNA in situ) PMID:11335130; 4 more
- Sgk3: (TS22, RNA in situ) PMID:14681479
- Sgms2: (TS28, RT-PCR) PMID:31202927
- Sgo1: (TS20, knock-in reporter) PMID:28465207; (TS17, immunohistochemistry) PMID:28748208; 9 more
- Sgpp1: (TS17, RT-PCR) PMID:16434032; (TS13, RT-PCR) PMID:16434032; 3 more
- Sgsm2: (TS28, northern) PMID:17509819
- Sgsm3: (TS28, northern) PMID:17509819
- Sgta: (TS28, knock-in reporter) PMID:24194600
- Sh3bgr: (TS17, RNA in situ) PMID:12466854; (TS17, RNA in situ) PMID:10640719; 8 more
- Sh3gl1: (TS28, northern) PMID:10816441
- Sh3pxd2a (SH3 and PX domains 2A): (TS28, northern) PMID:9687503
- Sh3pxd2b: (TS17, RNA in situ) PMID:20137777
- Sh3tc2: (TS28, knock-in reporter) PMID:24194600
- Sharpin (SHANK-associated RH domain interacting protein): (TS21, RT-PCR) PMID:20956555
- Shc1: (TS22, RT-PCR) PMID:21117147; (TS24, immunohistochemistry) PMID:21117147; 2 more
- Shc2: (TS22, RT-PCR) PMID:21117147; (TS20, immunohistochemistry) PMID:21117147; 2 more
- Shc3: (TS28, RT-PCR); (TS28, RT-PCR) PMID:21117147; 3 more
- Shc4: (TS15, immunohistochemistry) PMID:21117147; (TS22, immunohistochemistry) PMID:21117147; 8 more
- Shh: (TS22, RNA in situ) PMID:14681479; (TS28, RT-PCR) PMID:9858693; 1 more
- Shmt1: (TS20, RT-PCR) PMID:35237793
- Shmt2: (TS20, RT-PCR) PMID:35237793
- Shox2: (TS28, RT-PCR) PMID:20457925; (TS20, RT-PCR) PMID:16870172; 7 more
- Shroom1: (TS22, RNA in situ) PMID:14681479
- Shroom3: (TS20, RT-PCR) PMID:32511952; (TS17, knock-in reporter) PMID:32511952; 4 more
- Shroom4: (TS28, RT-PCR) PMID:16249884
- Siae (sialic acid acetylesterase): (TS28, northern) PMID:8662838
- Siah1a: (TS28, northern) PMID:8404535
- Siah1b: (TS22, RNA in situ) PMID:14681479
- Siah2: (TS28, northern) PMID:8404535
- Siglece: (TS28, northern) PMID:11171044
- Sigmar1: (TS28, northern) PMID:14622179
- Sik1: (TS12, RNA in situ) PMID:7893599; (TS28, RT-PCR) PMID:12466854; 5 more
- Sik2: (TS24, RT-PCR) PMID:20833366
- Sim1: (TS19, RNA in situ) PMID:20059953; (TS17, RNA in situ) PMID:20059953
- Sim2: (TS28, northern) PMID:8661115; (TS17, RT-PCR) PMID:19998061; 3 more
- Sin3a (SIN3 transcription regulator family member A): (TS19, RNA in situ) PMID:10734093
- Sinhcaf: (TS15, RNA in situ) PMID:30070635
- Sipa1 (signal-induced proliferation associated gene 1): (TS28, northern) PMID:7799964
- Sipa1l1: (TS28, knock-in reporter) PMID:24194600
- Sirt1: (TS20, RT-PCR) PMID:14706864; (TS28, western) PMID:21054562; 23 more
- Sirt2: (TS28, western) PMID:21791548
- Sirt3: (TS28, knock-in reporter) PMID:24194600
- Sirt4: (TS28, knock-in reporter) PMID:24194600
- Sirt5: (TS28, RT-PCR) PMID:27166947; (TS17, RNA in situ) PMID:20059953
- Sirt6: (TS28, northern) PMID:15795229; (TS28, western) PMID:15795229
- Sirt7: (TS28, northern) PMID:16618798; (TS28, western) PMID:16618798; 1 more
- Six2: (TS13, immunohistochemistry) PMID:9551859; (TS22, RNA in situ) PMID:14681479
- Six3: (TS28, RT-PCR) PMID:15703187
- Six3os1: (TS28, RT-PCR) PMID:15703187
- Six5: (TS20, RT-PCR) PMID:9158137; (TS28, RT-PCR) PMID:9158137
- Six6: (TS28, RT-PCR) PMID:15703187
- Ska2 (spindle and kinetochore associated complex subunit 2): (TS28, knock-in reporter) PMID:24194600
- Skil: (TS28, RNase protection) PMID:8834472; (TS20, RNA in situ) PMID:8834472; 1 more
- Skint10: (TS28, RT-PCR) PMID:18408721
- Skint11: (TS28, RT-PCR) PMID:18408721
- Skint2 (selection and upkeep of intraepithelial T cells 2): (TS28, RT-PCR) PMID:18408721
- Skint3 (selection and upkeep of intraepithelial T cells 3): (TS28, RT-PCR) PMID:18408721
- Skint4: (TS28, RT-PCR) PMID:18408721
- Skint5: (TS28, RT-PCR) PMID:18408721
- Skint6: (TS28, RT-PCR) PMID:18408721
- Skint7: (TS28, RT-PCR) PMID:18408721
- Skint8: (TS28, RT-PCR) PMID:18408721
- Skint9 (selection and upkeep of intraepithelial T cells 9): (TS28, RT-PCR) PMID:18408721
- Skp2: (TS26, western) PMID:23071090
- Sla: (TS28, northern) PMID:7543898
- Slain1: (TS28, RT-PCR) PMID:16546155; (TS28, northern) PMID:16546155
- Slbp: (TS28, RT-PCR) PMID:26159997
- Slc11a1: (TS28, RT-PCR)
- Slc11a2 (solute carrier family 11 (proton-coupled divalent metal ion transporters), member 2): (TS28, RT-PCR) PMID:8661115; (TS17, western) PMID:40468068
- Slc12a2: (TS28, RT-PCR) PMID:11285249; (TS26, RNA in situ) PMID:11287208; 1 more
- Slc13a1: (TS28, RT-PCR) PMID:31202927; (TS22, RNA in situ) PMID:14681479
- Slc16a2: (TS28, northern) PMID:9545634
- Slc16a3: (TS28, RT-PCR) PMID:31202927
- Slc16a6 (solute carrier family 16 (monocarboxylic acid transporters), member 6): (TS22, RT-PCR) PMID:37067297
- Slc17a4: (TS28, RT-PCR) PMID:24506885
- Slc17a5: (TS28, western) PMID:16023578
- Slc18a1: (TS28, RT-PCR)
- Slc18a3: (TS26, immunohistochemistry) PMID:10974669
- Slc19a1: (TS15, immunohistochemistry) PMID:12887734; (TS19, RNA in situ) PMID:12887734; 5 more
- Slc19a2: (TS28, RT-PCR) PMID:12031504
- Slc1a1: (TS22, northern) PMID:12149478; (TS28, RT-PCR)
- Slc1a2: (TS28, RT-PCR)
- Slc1a4: (TS28, RT-PCR) PMID:15631009
- Slc20a2: (TS28, knock-in reporter) PMID:24194600
- Slc22a15: (TS22, RNA in situ) PMID:14681479
- Slc22a17: (TS22, RNA in situ) PMID:14681479
- Slc22a21: (TS28, RT-PCR) PMID:11010964
- Slc22a23: (TS13, RNA in situ) PMID:18246200
- Slc22a26: (TS28, RT-PCR) PMID:19417012
- Slc22a27 (solute carrier family 22, member 27): (TS28, RT-PCR) PMID:19417012
- Slc22a28: (TS28, RT-PCR) PMID:19417012
- Slc22a29: (TS28, RT-PCR) PMID:19417012
- Slc22a30: (TS28, RT-PCR) PMID:19417012
- Slc22a4: (TS28, RT-PCR) PMID:11010964; (TS28, western) PMID:11010964
- Slc22a5: (TS27, RT-PCR) PMID:25505152; (TS28, western) PMID:11010964; 2 more
- Slc22a6 (solute carrier family 22 (organic anion transporter), member 6): (TS28, RT-PCR)
- Slc22a8: (TS28, RT-PCR) PMID:19417012
- Slc23a3: (TS28, RT-PCR)
- Slc24a4: (TS28, knock-in reporter) PMID:24194600
- Slc25a1: (TS28, RT-PCR) PMID:14614146
- Slc25a13: (TS19, RT-PCR) PMID:22914741
- Slc25a21: (TS28, RT-PCR) PMID:19825180
- Slc25a28: (TS28, northern) PMID:16511496
- Slc25a3: (TS24, RT-PCR) PMID:25313962; (TS22, RNA in situ) PMID:14681479; 3 more
- Slc25a37: (TS28, northern) PMID:16511496
- Slc25a4: (TS28, western) PMID:27048932; (TS28, western) PMID:9207786; 8 more
- Slc25a5: (TS17, RNA in situ) PMID:27048932; (TS28, western) PMID:27048932; 6 more
- Slc26a10: (TS22, RNA in situ) PMID:14681479
- Slc26a2: (TS28, RT-PCR)
- Slc27a1: (TS27, RT-PCR) PMID:27694478; (TS26, RT-PCR) PMID:27694478; 5 more
- Slc27a2: (TS28, RT-PCR) PMID:9559670
- Slc27a4: (TS28, northern) PMID:9671728
- Slc27a6: (TS27, RT-PCR) PMID:29988383; (TS28, RT-PCR) PMID:29988383
- Slc29a1: (TS28, northern) PMID:11027664; (TS28, RT-PCR) PMID:11027664
- Slc29a4: (TS28, RT-PCR) PMID:17408864
- Slc2a1: (TS17, western) PMID:35237793; (TS19, western) PMID:35237793; 7 more
- Slc2a12: (TS28, RT-PCR) PMID:15465484
- Slc2a3: (TS16, RNA in situ) PMID:25892112; (TS28, RT-PCR); 3 more
- Slc2a4: (TS20, RT-PCR) PMID:35237793; (TS27, RT-PCR) PMID:27694478; 6 more
- Slc2a8: (TS28, northern) PMID:10860996; (TS28, western) PMID:10860996
- Slc2a9: (TS28, northern) PMID:14657010
- Slc31a1: (TS27, western) PMID:28973536; (TS28, western) PMID:28973536; 1 more
- Slc32a1: (TS22, RNA in situ) PMID:14681479
- Slc33a1: (TS28, northern) PMID:10570973
- Slc35a1: (TS28, northern) PMID:10578063
- Slc35a2: (TS28, northern) PMID:10578063
- Slc35d1: (TS28, knock-in reporter) PMID:24194600
- Slc35e2: (TS28, knock-in reporter) PMID:24194600
- Slc35h1: (TS28, knock-in reporter) PMID:24194600; (TS22, RNA in situ) PMID:14681479
- Slc36a2: (TS22, RNA in situ) PMID:14681479; (TS28, RT-PCR) PMID:31202927
- Slc37a4: (TS28, northern) PMID:9822626
- Slc38a10: (TS22, RNA in situ) PMID:14681479
- Slc38a2: (TS28, RT-PCR) PMID:31570606
- Slc38a4: (TS23, RT-PCR) PMID:11820791; (TS22, RT-PCR) PMID:20168089
- Slc38a7: (TS22, RNA in situ) PMID:14681479
- Slc39a1: (TS28, northern) PMID:14525987; (TS28, RT-PCR) PMID:14525987
- Slc39a2: (TS28, RT-PCR) PMID:14525987
- Slc39a3 (solute carrier family 39 (zinc transporter), member 3): (TS28, northern) PMID:14525987
- Slc39a7: (TS28, RT-PCR) PMID:15112104
- Slc39a8 (solute carrier family 39 (metal ion transporter), member 8): (TS28, knock-in reporter) PMID:24194600; (TS27, RT-PCR) PMID:22563477; 1 more
- Slc3a2: (TS28, northern) PMID:21711689
- Slc40a1: (TS28, knock-in reporter)
- Slc43a3: (TS24, RNA in situ) PMID:11704567; (TS28, northern) PMID:11704567
- Slc46a3: (TS28, knock-in reporter) PMID:24194600
- Slc47a1: (TS28, RT-PCR) PMID:11161784
- Slc4a1: (TS24, RT-PCR) PMID:20833366
- Slc50a1: (TS28, knock-in reporter) PMID:24194600
- Slc52a3: (TS28, RT-PCR) PMID:26976849
- Slc5a3: (TS17, RNA in situ) PMID:12466854; (TS22, RNA in situ) PMID:14681479
- Slc61a1: (TS28, RT-PCR) PMID:27272503
- Slc6a1: (TS22, RNA in situ) PMID:14681479
- Slc6a11: (TS28, RT-PCR)
- Slc6a12: (TS28, RT-PCR)
- Slc6a13: (TS28, RT-PCR)
- Slc6a4: (TS20, RNA in situ) PMID:17987662
- Slc6a6: (TS28, RT-PCR) PMID:17540781
- Slc6a9: (TS28, knock-in reporter); (TS28, RT-PCR)
- Slc72a1: (TS28, northern) PMID:9299464
- Slc75a1: (TS28, knock-in reporter) PMID:24194600
- Slc7a1 (solute carrier family 7 (cationic amino acid transporter, y+ system), member 1): (TS28, RT-PCR) PMID:9334265
- Slc7a14: (TS28, RT-PCR) PMID:24670872
- Slc7a2 (solute carrier family 7 (cationic amino acid transporter, y+ system), member 2): (TS28, RT-PCR) PMID:9334265
- Slc7a4: (TS17, RT-PCR) PMID:25658046
- Slc7a5: (TS19, RT-PCR) PMID:36539111; (TS28, RT-PCR) PMID:36539111
- Slc7a7: (TS28, knock-in reporter) PMID:24194600
